BH4-deficient hyperphenylalaninemia B
Drosophila melanogaster, Alliance of Genome Resources disease annotations

A tetrahydrobiopterin (BH4)-deficient hyperphenylalaninemia that is characterized by hyperphenylalaninemia, depletion of the neurotransmitters dopamine and serotonin, and progressive cognitive and motor deficits that has material basis in homozygous or compound heterozygous mutation in the GCH1 gene on chromosome 14q22.2.

Identifier: DOID:0112225
Synonyms: GTP cyclohydrolase 1 deficiency; GTP Cyclohydrolase I Deficiency; GTP CYCLOHYDROLASE I DEFICIENCY WITH HYPERPHENYLALANINEMIA; HPABH4B; tetrahydrobiopterin-deficient hyperphenylalaninemia B; tetrahydrobiopterin-deficient hyperphenylalaninemia due to GTP cyclohydrolase I deficiency
Parent terms: is a autosomal recessive disease; is a tetrahydrobiopterin (BH4)-deficient hyperphenylalaninemia; is a phenylketonuria
Evidence codes: IEA electronic annotation

Associated genes (1):
- Pu (Punch): implicated via orthology, IEA based on GCH1 (Hsa), Gch1 (Mmu)
